# sperm head plasma membrane

Organism: Sus scrofa
Source: Gene Ontology annotations
Aspect: cellular component
Evidence codes: IBA biological aspect of ancestor; IEA electronic annotation

The plasma membrane that is part of the head section of a sperm cell.

Genes annotated directly (2):
- ADAM30 (ADAM metallopeptidase domain 30): is active in, IBA | located in, IEA
- RHO (rhodopsin): located in, IEA

Genes annotated directly: is active in, IBA (13):
- A0A287AE08
- A0A287AJR1
- A0A287BNZ6
- A0A4X1THN6
- A0A8W4FPD2
- ADAM20 (ADAM metallopeptidase domain 20)
- ADAM21 (ADAM metallopeptidase domain 21)
- ADAM29 (ADAM metallopeptidase domain 29)
- F1RJL7
- F1S4A3
- I3L6Z4
- LOC110256875
- LOC110258345 (disintegrin and metalloproteinase domain-containing protein 20-like)

Identifier: GO:1990913
Parent terms: is a plasma membrane region; part of sperm head; part of sperm plasma membrane
